# PD233408

Organism: Homo sapiens
Source: Probes & Drugs

Targets (11):
- LMNA (lamin A/C): biochemical pActivity 4.7
- L3MBTL1 (L3MBTL histone methyl-lysine binding protein 1): biochemical pActivity 4.4
- PPARG (peroxisome proliferator activated receptor gamma): biochemical pActivity 5.6
- FFP: biochemical pActivity 4.3
- KMT2A (lysine methyltransferase 2A): biochemical pActivity 4.75
- MEN1 (menin 1): biochemical pActivity 4.75
- ALDH1A1 (aldehyde dehydrogenase 1 family member A1): biochemical pActivity 4.75
- MAPT (microtubule associated protein tau): biochemical pActivity 5.3
- TGR: biochemical pActivity 4.8
- POLB (DNA polymerase beta): biochemical pActivity 4.4
- KDM4E (lysine demethylase 4E): biochemical pActivity 4.55
